Relations of Homo sapiens DENND6A in MSigDB transcription factor motif sets, through Pathway Commons

DENND6A has its expression controlled by ARNT; ATP12A; GCM1; HNF4A; MAX; MYC; NRF1; ZBTB14.